Organism: Pseudomonas aeruginosa PAO1
Source: Gene Ontology annotations
Aspect: biological process
Evidence codes: IBA biological aspect of ancestor

Genes annotated directly (1):
- sucC: involved in, IBA

GO term: succinyl-CoA metabolic process
The chemical reactions and pathways involving succinyl-CoA, a compound composed of the monovalent acyl group 3-carboxypropanoyl, derived from succinic acid by loss of one OH group, linked to coenzyme A.
Identifier: GO:0006104
Synonyms: succinyl-CoA metabolism
Parent terms: is a acyl-CoA metabolic process
